Relations of Homo sapiens EDNRB in curated interaction databases, through Pathway Commons

EDNRB interacts with ARFGEF1 (IntAct/BioGRID) [PMID 28514442, 33961781]; ARFGEF2 (IntAct/BioGRID) [PMID 28514442, 33961781]; ATM (IntAct/BioGRID) [PMID 28514442, 33961781]; ATP1A3 (BioGRID) [PMID 33961781]; ATP2B2 (IntAct/BioGRID) [PMID 28514442, 33961781]; BTAF1 (IntAct/BioGRID) [PMID 28514442, 33961781]; CAV1 (BioGRID/HPRD) [PMID 12694195]; CIP2A (IntAct/BioGRID) [PMID 28514442, 33961781]; COPS5 (BioGRID) [PMID 20034471]; ECPAS (IntAct/BioGRID) [PMID 28514442]; EDN1 (IntAct/HPRD) [PMID 12972292, 23597562]; EDN3 (BioGRID/HPRD) [PMID 7509919, 8001160]; EXOC1 (IntAct/BioGRID) [PMID 28514442]; EXOC2 (IntAct/BioGRID) [PMID 28514442, 33961781]; EXOC3 (BioGRID) [PMID 33961781]; EXOC5 (IntAct/BioGRID) [PMID 28514442, 33961781]; FAM91A1 (BioGRID) [PMID 33961781]; FIRRM (IntAct/BioGRID) [PMID 28514442, 33961781]; GNA11 (BioGRID/HPRD) [PMID 10789830]; GNA13 (HPRD) [PMID 12135322]; GRK2 (BioGRID) [PMID 9211925]; GRK6 (HPRD) [PMID 9211925]; INTS12 (IntAct/BioGRID) [PMID 28514442, 33961781]; IPO11 (BioGRID) [PMID 33961781]; KLRC4 (BioGRID) [PMID 33961781].
EDNRB interacts with KNTC1 (IntAct/BioGRID) [PMID 28514442, 33961781]; LNPEP (IntAct/BioGRID) [PMID 28514442, 33961781]; MMS22L (BioGRID) [PMID 33961781]; NOS3 (HPRD) [PMID 10510297]; NRP1 (IntAct/BioGRID) [PMID 28514442]; PCNA (IntAct) [PMID 26030842]; PDXDC1 (IntAct/BioGRID) [PMID 28514442, 33961781]; PXK (IntAct/BioGRID) [PMID 28514442, 33961781]; RARS2 (BioGRID) [PMID 33961781]; THADA (IntAct/BioGRID) [PMID 28514442, 33961781]; TNPO2 (IntAct/BioGRID) [PMID 28514442, 33961781]; TYW1B (IntAct/BioGRID) [PMID 28514442]; VPS8 (IntAct/BioGRID) [PMID 28514442, 33961781]; XPO7 (IntAct/BioGRID) [PMID 28514442, 33961781].